Organism: Homo sapiens
Source: miEAA, GO Annotations indirect mature

microRNAs (47):
hsa-let-7b-5p, hsa-let-7e-5p, hsa-miR-10a-3p, hsa-miR-122-3p, hsa-miR-1247-3p, hsa-miR-1304-3p, hsa-miR-1306-5p, hsa-miR-1307-3p, hsa-miR-130b-5p, hsa-miR-192-5p, hsa-miR-1976, hsa-miR-200b-3p, hsa-miR-211-3p, hsa-miR-30a-5p, hsa-miR-3127-5p, hsa-miR-340-3p, hsa-miR-4270, hsa-miR-4279, hsa-miR-4284, hsa-miR-4441, hsa-miR-4638-5p, hsa-miR-4685-5p, hsa-miR-4698, hsa-miR-4722-3p, hsa-miR-4740-3p,
hsa-miR-4753-3p, hsa-miR-4772-3p, hsa-miR-6727-3p, hsa-miR-6731-5p, hsa-miR-6741-3p, hsa-miR-6747-3p, hsa-miR-6754-5p, hsa-miR-6760-5p, hsa-miR-6778-3p, hsa-miR-6817-3p, hsa-miR-6823-5p, hsa-miR-6827-3p, hsa-miR-6837-5p, hsa-miR-6873-3p, hsa-miR-6890-3p, hsa-miR-7110-3p, hsa-miR-7113-5p, hsa-miR-759, hsa-miR-769-5p, hsa-miR-8063, hsa-miR-8085, hsa-miR-892c-5p

microRNA set: glutaminyl-tRNAGln biosynthesis via transamidation (GO:0070681)
